Organism: Arabidopsis thaliana
Source: Gene Ontology annotations
Aspect: cellular component
Evidence codes: IEA electronic annotation

Genes annotated directly: part of, IEA (23):
- alpha-ADR (alpha-adaptin)
- AP19 (associated protein 19)
- AT1G23935 (apoptosis inhibitory protein)
- AT1G31730 (Adaptin family protein)
- AT1G52360 (Coatomer, beta' subunit)
- AT1G60070 (Adaptor protein complex AP-1, gamma subunit)
- AT1G62020 (Coatomer, alpha subunit)
- AT1G79990 (coatomer subunit beta-2)
- AT2G16200 (structural molecule)
- AT2G21390 (Coatomer, alpha subunit)
- AT3G15980 (Coatomer, beta' subunit)
- AT3G50860 (Clathrin adaptor complex small chain family protein)
- AT4G11380 (Adaptin family protein)
- AT4G23460 (Adaptin family protein)
- AT4G31480 (Coatomer, beta subunit)
- AT4G31490 (Coatomer, beta subunit)
- AT4G34450
- AT4G35410 (Clathrin adaptor complex small chain family protein)
- AT5G11490 (adaptin family protein)
- AT5G22780 (Adaptor protein complex AP-2, alpha subunit)
- delta-ADR (delta-adaptin)
- GAMMA-ADAPTIN 1 (gamma-adaptin 1)
- PAT2 (protein affected trafficking 2)

Further genes annotated to more specific terms (46):
AT1G47830, AT5G11710, AT1G10730, AT2G34840, AT2G30050, AT3G46540, CEF, AT3G51890, AT1G30630, AT3G11130, SAR1B, AT3G59290, AT5G43670, AT5G46630, AT4G14160, AT3G19870, SAR2, AT4G08520, AT1G18830, ZIP4, AT3G01340, AT1G15370, ABCI18, AT3G09800, AT4G01810,
AT2G27460, AT3G63460, AT3G23660, AT3G23350, ERMO2, SARA1A, AT4G24550, AT1G08670, AT2G43160, AT2G19790, AT2G21630, HAP13, AT2G20760, CLC2, AT5G57460, AT5G05010, AT4G32640, AT3G08530, AT1G05520, AT2G20790, AT1G60970

GO term: membrane coat
Any of several different proteinaceous coats that can associate with membranes. Membrane coats include those formed by clathrin plus an adaptor complex, the COPI and COPII complexes, and possibly others. They are found associated with membranes on many vesicles as well as other membrane features such as pits and perhaps tubules.
Identifier: GO:0030117
Parent terms: is a membrane protein complex; part of cytoplasm; part of coated membrane
Child terms with annotated genes: clathrin coat (29); AP-type membrane coat adaptor complex (22); vesicle coat (56)
